# cerebral cortical atrophy

Organism: Homo sapiens
Source: Harmonizome dataset HPO Gene-Disease Associations
Set type: phenotype
Association: gene-phenotype associations by mapping disease genes to disease phenotypes
Measurement: association by data aggregation

Atrophy of the cortex of the cerebrum. (Human Phenotype Ontology, HP_0002120)

Genes (163):
SC5D, B4GALNT1, MAP2K1, RTEL1, MT-TW, MARS2, NIPBL, RUNX2, TYROBP, LARS2, RPS6KA3, KMT2D, AMPD2, BAZ1B, MYO7A, SLC39A4, TCTN3, TERT, MT-ND6, CHMP2B, FMR1, SPG7, ATRX, ERCC1, NDP,
BMP4, CDKL5, YWHAE, CLP1, MT-ND5, MPLKIP, MAP2K2, POLR3A, MT-TF, KRAS, RAB18, TBC1D20, UBE3A, ACTG1, HARS2, KIF7, KDM6A, TBL2, PEX7, MTRR, MMACHC, MT-TS2, MT-ND4, MT-TQ, LIMK1,
MT-TS1, KCNT1, AP1S2, PIGL, ASXL1, SLC25A15, CYFIP1, TMEM70, ACTB, CHCHD10, GNAQ, PPP2R2B, POMT2, TMCO1, MT-TL1, MT-CO3, HRAS, MEF2C, WFS1, TWNK, USH2A, VPS13A, MYO5A, KCNAB2, MT-ND1,
NDE1, HTT, AP4E1, LMNB1, GTF2IRD1, HSD17B4, CLIP2, OCA2, RAD21, SKI, ATP10A, CLPP, LHX1, MMADHC, CASK, GABRD, B3GLCT, EXOSC3, SMC1A, NOTCH3, DOLK, USH1C, PRDM16, WHRN, USH1G,
ELN, MUC1, CTDP1, ERCC2, MT-CO1, ARX, CISD2, DYRK1A, SLC35C1, GTF2I, ERCC6, ADGRV1, ACO2, PAFAH1B1, SMC3, RMND1, KIFBP, RAB3GAP1, PIGA, SHANK3, PCDH15, RFC2, TREM2, DKC1, MVK,
RAB3GAP2, SLC52A2, TUBGCP6, PDZD7, ERCC5, HDAC8, ALS2, GLYCTK, IKBKG, SPG11, CDH23, OCLN, MT-TH, VCP, MBTPS2, ALDH7A1, SNRPN, BRAF, GRN, TINF2, SLC9A6, CIB2, NSDHL, VRK1, OPHN1,
RARS2, EPG5, PSEN1, NEXMIF, MECP2, HNF1B, FIG4, SLC52A3, MT-CO2, HIC1, EHMT1, TSEN54, SLC2A3

Link: http://compbio.charite.de/hpoweb/showterm?id=HP:0002120
